Sap130 (Sin3A associated protein 130)
Mus musculus, TransmiR v3, ChIP-seq

Level 1: binding at a predicted promoter (109):
mmu-mir-203b, mmu-mir-124-3, mmu-mir-1945, mmu-mir-12197, mmu-mir-6896, mmu-mir-763, mmu-mir-132, mmu-mir-342, mmu-mir-30e, mmu-mir-707, mmu-mir-688, mmu-mir-1970c, mmu-mir-8091, mmu-mir-1894, mmu-mir-6994, mmu-mir-12180, mmu-mir-12201, mmu-mir-7022, mmu-mir-138-2, mmu-mir-301a, mmu-mir-1901, mmu-mir-5615-1, mmu-mir-21a, mmu-mir-12192, mmu-mir-3083,
mmu-mir-7658, mmu-mir-6369, mmu-mir-12186, mmu-mir-5104b, mmu-mir-7b, mmu-mir-12193, mmu-mir-6922, mmu-mir-6995, mmu-mir-21c, mmu-mir-3075, mmu-mir-15a, mmu-mir-12185, mmu-mir-701, mmu-mir-6944, mmu-mir-107, mmu-mir-101c, mmu-mir-5106, mmu-mir-12191, mmu-mir-718, mmu-mir-12188, mmu-mir-7085, mmu-mir-879, mmu-mir-7687, mmu-mir-1955, mmu-mir-8114,
mmu-mir-5627, mmu-mir-5119, mmu-mir-7a-1, mmu-mir-5114, mmu-mir-1936, mmu-mir-3104, mmu-mir-3063, mmu-mir-12194, mmu-mir-1271, mmu-mir-7012, mmu-mir-6962, mmu-mir-762, mmu-mir-12187, mmu-mir-343, mmu-mir-6921, mmu-mir-1946b, mmu-mir-26a-2, mmu-mir-1956, mmu-mir-8105, mmu-mir-24-1, mmu-mir-3057, mmu-mir-7235, mmu-mir-26b, mmu-mir-16-1, mmu-mir-219a-1,
mmu-mir-1893, mmu-mir-6917, mmu-mir-5136, mmu-mir-721, mmu-mir-1902, mmu-mir-708, mmu-mir-6977, mmu-mir-706, mmu-mir-7088, mmu-let-7i, mmu-mir-23b, mmu-mir-546, mmu-mir-27b, mmu-mir-7237, mmu-mir-1903, mmu-mir-6929, mmu-mir-598, mmu-mir-6546, mmu-mir-6394, mmu-mir-3086, mmu-mir-130a, mmu-mir-30c-1, mmu-mir-146b, mmu-mir-12206, mmu-mir-12203,
mmu-mir-1231, mmu-mir-7655, mmu-mir-1970b, mmu-mir-212, mmu-mir-1932, mmu-mir-3083b, mmu-mir-3569, mmu-mir-6392, mmu-mir-695

Level 2: binding at a promoter supported by high-throughput data (380):
mmu-let-7a-1, mmu-let-7b, mmu-let-7c-2, mmu-let-7d, mmu-let-7f-1, mmu-let-7g, mmu-mir-101a, mmu-mir-101b, mmu-mir-103-1, mmu-mir-103-2, mmu-mir-106b, mmu-mir-1190, mmu-mir-1191a, mmu-mir-1192, mmu-mir-1249, mmu-mir-128-1, mmu-mir-1291, mmu-mir-1306, mmu-mir-130b, mmu-mir-140, mmu-mir-148a, mmu-mir-148b, mmu-mir-149, mmu-mir-151, mmu-mir-153,
mmu-mir-155, mmu-mir-15b, mmu-mir-16-2, mmu-mir-17, mmu-mir-181c, mmu-mir-181d, mmu-mir-1843a, mmu-mir-1843b, mmu-mir-185, mmu-mir-186, mmu-mir-188, mmu-mir-1892, mmu-mir-1898, mmu-mir-18a, mmu-mir-191, mmu-mir-1927, mmu-mir-1929, mmu-mir-1930, mmu-mir-1931, mmu-mir-1933, mmu-mir-1934, mmu-mir-1938, mmu-mir-193a, mmu-mir-1943, mmu-mir-1947,
mmu-mir-1948, mmu-mir-1949, mmu-mir-1950, mmu-mir-1951, mmu-mir-1957a, mmu-mir-1958, mmu-mir-1960, mmu-mir-1964, mmu-mir-1967, mmu-mir-1981, mmu-mir-1982, mmu-mir-19a, mmu-mir-19b-1, mmu-mir-1b, mmu-mir-203, mmu-mir-207, mmu-mir-20a, mmu-mir-210, mmu-mir-219b, mmu-mir-219c, mmu-mir-22, mmu-mir-25, mmu-mir-26a-1, mmu-mir-2861, mmu-mir-28a,
mmu-mir-29b-2, mmu-mir-29c, mmu-mir-301b, mmu-mir-3058, mmu-mir-3060, mmu-mir-3061, mmu-mir-3062, mmu-mir-3064, mmu-mir-3066, mmu-mir-3067, mmu-mir-3068, mmu-mir-3069, mmu-mir-3076, mmu-mir-3077, mmu-mir-3081, mmu-mir-3082, mmu-mir-3084-1, mmu-mir-3084-2, mmu-mir-3087, mmu-mir-3088, mmu-mir-3091, mmu-mir-3092, mmu-mir-3094, mmu-mir-3097, mmu-mir-3098,
mmu-mir-30a, mmu-mir-30c-2, mmu-mir-3101, mmu-mir-3102, mmu-mir-3103, mmu-mir-3109, mmu-mir-3112, mmu-mir-32, mmu-mir-320, mmu-mir-324, mmu-mir-326, mmu-mir-33, mmu-mir-331, mmu-mir-335, mmu-mir-339, mmu-mir-340, mmu-mir-345, mmu-mir-3473a, mmu-mir-3473d, mmu-mir-3473e, mmu-mir-3473f, mmu-mir-3474, mmu-mir-350, mmu-mir-3535, mmu-mir-3572,
mmu-mir-3618, mmu-mir-362, mmu-mir-378a, mmu-mir-3960, mmu-mir-3971, mmu-mir-423, mmu-mir-425, mmu-mir-491, mmu-mir-500, mmu-mir-501, mmu-mir-5046, mmu-mir-5098, mmu-mir-5100, mmu-mir-5101, mmu-mir-5113, mmu-mir-5116, mmu-mir-5121, mmu-mir-5122, mmu-mir-5123, mmu-mir-5125, mmu-mir-5128, mmu-mir-5131, mmu-mir-5132, mmu-mir-5133, mmu-mir-5134,
mmu-mir-532, mmu-mir-5616, mmu-mir-5618, mmu-mir-5619, mmu-mir-5621, mmu-mir-5622, mmu-mir-5623, mmu-mir-5624, mmu-mir-5625, mmu-mir-5710, mmu-mir-574, mmu-mir-6335, mmu-mir-6345, mmu-mir-6359, mmu-mir-6371, mmu-mir-6374, mmu-mir-6391, mmu-mir-6399, mmu-mir-6403, mmu-mir-6407, mmu-mir-6418, mmu-mir-6516, mmu-mir-6538, mmu-mir-6539, mmu-mir-6541,
mmu-mir-664, mmu-mir-671, mmu-mir-6769b, mmu-mir-677, mmu-mir-678, mmu-mir-686, mmu-mir-687, mmu-mir-6897, mmu-mir-6898, mmu-mir-6900, mmu-mir-6902, mmu-mir-6903, mmu-mir-6904, mmu-mir-6905, mmu-mir-6907, mmu-mir-6908, mmu-mir-6909, mmu-mir-6910, mmu-mir-6911, mmu-mir-6912, mmu-mir-6913, mmu-mir-6914, mmu-mir-6915, mmu-mir-6916, mmu-mir-6919,
mmu-mir-692-1, mmu-mir-6920, mmu-mir-6925, mmu-mir-6926, mmu-mir-6928, mmu-mir-693, mmu-mir-6930, mmu-mir-6931, mmu-mir-6932, mmu-mir-6933, mmu-mir-6934, mmu-mir-6935, mmu-mir-6936, mmu-mir-6939, mmu-mir-6940, mmu-mir-6942, mmu-mir-6943, mmu-mir-6945, mmu-mir-6946, mmu-mir-6947, mmu-mir-6948, mmu-mir-6950, mmu-mir-6951, mmu-mir-6952, mmu-mir-6953,
mmu-mir-6954, mmu-mir-6955, mmu-mir-6956, mmu-mir-6958, mmu-mir-6959, mmu-mir-6960, mmu-mir-6963, mmu-mir-6964, mmu-mir-6965, mmu-mir-6966, mmu-mir-6967-1, mmu-mir-6967-2, mmu-mir-6968, mmu-mir-697, mmu-mir-6970, mmu-mir-6971, mmu-mir-6973b, mmu-mir-6975, mmu-mir-6976, mmu-mir-6979, mmu-mir-6984, mmu-mir-6986, mmu-mir-6987, mmu-mir-6988, mmu-mir-6989,
mmu-mir-6991, mmu-mir-6992, mmu-mir-6993, mmu-mir-6996, mmu-mir-6997, mmu-mir-6998, mmu-mir-6999, mmu-mir-700, mmu-mir-7000, mmu-mir-7002, mmu-mir-7003, mmu-mir-7006, mmu-mir-7008, mmu-mir-7009, mmu-mir-7013, mmu-mir-7015, mmu-mir-7016, mmu-mir-7017, mmu-mir-7018, mmu-mir-7019, mmu-mir-702, mmu-mir-7020, mmu-mir-7021, mmu-mir-7024, mmu-mir-7026,
mmu-mir-7027, mmu-mir-7028, mmu-mir-7029, mmu-mir-7030, mmu-mir-7031, mmu-mir-7032, mmu-mir-7033, mmu-mir-7034, mmu-mir-7036a, mmu-mir-7036b, mmu-mir-7037, mmu-mir-7038, mmu-mir-7039, mmu-mir-704, mmu-mir-7041, mmu-mir-7042, mmu-mir-7045, mmu-mir-7046, mmu-mir-7049, mmu-mir-705, mmu-mir-7052, mmu-mir-7053, mmu-mir-7054, mmu-mir-7057, mmu-mir-7059,
mmu-mir-7060, mmu-mir-7061, mmu-mir-7063, mmu-mir-7064, mmu-mir-7065, mmu-mir-7067, mmu-mir-7068, mmu-mir-7069, mmu-mir-7070, mmu-mir-7071, mmu-mir-7073, mmu-mir-7074, mmu-mir-7075, mmu-mir-7077, mmu-mir-7078, mmu-mir-7079, mmu-mir-7081, mmu-mir-7082, mmu-mir-7083, mmu-mir-7084, mmu-mir-7087, mmu-mir-7089, mmu-mir-709, mmu-mir-7090, mmu-mir-7092,
mmu-mir-7115, mmu-mir-7116, mmu-mir-7117, mmu-mir-7118, mmu-mir-7119, mmu-mir-719, mmu-mir-7219, mmu-mir-7224, mmu-mir-7225, mmu-mir-7226, mmu-mir-7231, mmu-mir-7236, mmu-mir-7238, mmu-mir-7243, mmu-mir-744, mmu-mir-7578, mmu-mir-760, mmu-mir-761, mmu-mir-7647, mmu-mir-7650, mmu-mir-7651, mmu-mir-7652, mmu-mir-7654, mmu-mir-7657, mmu-mir-7659,
mmu-mir-7661, mmu-mir-7663, mmu-mir-7664, mmu-mir-7665, mmu-mir-7666, mmu-mir-7667, mmu-mir-7669, mmu-mir-7670, mmu-mir-7672, mmu-mir-7673, mmu-mir-7674, mmu-mir-7675, mmu-mir-7677, mmu-mir-7682, mmu-mir-8093, mmu-mir-8094, mmu-mir-8097, mmu-mir-8098, mmu-mir-8101, mmu-mir-8102, mmu-mir-8104, mmu-mir-8106, mmu-mir-8107, mmu-mir-8108, mmu-mir-8112,
mmu-mir-8118, mmu-mir-872, mmu-mir-877, mmu-mir-92a-1, mmu-mir-93
